Organism: Caenorhabditis elegans
Source: Alliance of Genome Resources curated wild-type expression

Genes expressed here (4):
- evl-20 (ADP-ribosylation factor-like protein 2): (Nematoda Life Stage, in situ reporter) PMID:12015966
- lin-3 (EGF-like domain-containing protein;Protein lin-3): (Nematoda Life Stage, in situ reporter) PMID:14660442
- mab-9 (T-box protein 12): (Nematoda Life Stage, in situ reporter) PMID:10716947
- pes-8 (Patterned Expression Site): (Nematoda Life Stage, in situ reporter) PMID:8364222

Further genes annotated to more specific terms (6):
- ced-3 (Cell death protein 3 subunit p17)
- egl-17 (uncharacterized protein)
- egl-1 (Programmed cell death activator egl-1)
- cog-1 (Homeobox domain-containing protein)
- lin-29 (C2H2-type domain-containing protein;Zinc finger transcription factor lin-29)
- lin-11 (Protein lin-11)

Structure: proctodeum
Essensially a modified rectum, junction between the alimentary and genital tracts in the male.
Identifier: WBbt:0006795
Parent terms: is a male-specific anatomical entity; is a rectum
Child terms with annotated genes: proctodeal cell (7)
